# NCOA3 (nuclear receptor coactivator 3) (part 2 of 2)

Organism: Homo sapiens
Source: TFLink, small- and large-scale evidence

Targets, continued:
MRPL53, MRPL54, MRPL55, MRPL57, MRPL9, MRPS11, MRPS14, MRPS16, MRPS18C, MRPS2, MRPS21, MRPS23, MRPS25, MRPS27, MRPS28, MRPS30, MRPS31, MRPS33, MRPS7, MRPS9, MRS2, MRTO4, MS4A13, MS4A14, MS4A18,
MS4A6E, MS4A7, MS4A8, MSANTD4, MSGN1, MSH2, MSH5, MSMB, MSMP, MSRB2, MSRB3, MT-ATP6, MT-ATP8, MT-CYB, MT-ND3, MT-ND4, MT-ND4L, MT-ND6, MT1G, MT1H, MT2A, MT4, MTA3, MTARC1, MTARC2,
MTBP, MTCH1, MTCL2, MTCL3, MTCP1, MTDH, MTERF1, MTERF2, MTERF3, MTERF4, MTF1, MTF2, MTFP1, MTFR1, MTFR2, MTG1, MTHFD1, MTHFD1L, MTHFD2, MTHFSD, MTIF2, MTIF3, MTM1, MTMR1, MTMR11,
MTMR14, MTRES1, MTREX, MTRF1L, MTRNR2L1, MTRNR2L12, MTRNR2L8, MTRR, MTSS1, MTUS1, MTX1, MTX3, MUC1, MUC19, MUC20, MUC5B, MUCL1, MUL1, MUS81, MUSK, MVB12B, MVK, MX1, MXRA5, MYADM,
MYBPC1, MYBPC2, MYC, MYCBP2, MYCN, MYDGF, MYEF2, MYEOV, MYF5, MYH1, MYH10, MYH3, MYH8, MYH9, MYL12A, MYL12B, MYLIP, MYNN, MYO10, MYO15B, MYO18A, MYO1B, MYO1D, MYO1H, MYO5A,
MYO5C, MYO6, MYOF, MYORG, MYOT, MYRIP, MYZAP, N4BP2, N4BP2L2, NAA11, NAA15, NAA20, NAA25, NAA30, NAA35, NAA50, NAALADL2, NAB2, NABP1, NABP2, NACA2, NADK, NADK2, NADSYN1, NAF1,
NAGK, NAGLU, NAIF1, NANOS3, NANP, NANS, NAP1L1, NAPA, NARF, NARS2, NASP, NAT10, NATD1, NAV2, NAV3, NBAS, NBEA, NBL1, NBN, NBPF1, NBPF3, NCAM2, NCAPD2, NCAPG, NCAPG2,
NCBP1, NCBP2, NCBP2AS2, NCBP3, NCCRP1, NCEH1, NCKAP1L, NCKAP5, NCKAP5L, NCKIPSD, NCOA1, NCOA3, NCOA4, NCOA6, NCOA7, NCOR2, NCR3LG1, NDC80, NDFIP1, NDRG1, NDST2, NDUFA12, NDUFA2, NDUFA7, NDUFA8,
NDUFA9, NDUFAF1, NDUFAF4, NDUFAF5, NDUFAF6, NDUFAF8, NDUFB10, NDUFB3, NDUFB5, NDUFB7, NDUFB8, NDUFB9, NDUFC2-KCTD14, NDUFS3, NDUFS6, NDUFV3, NEBL, NECAB1, NECAB2, NECAB3, NECAP2, NECTIN2, NEDD1, NEDD4, NEDD8,
NEDD8-MDP1, NEIL3, NEK1, NEK10, NEK2, NEK5, NEK8, NEK9, NEMP1, NEU1, NEURL2, NEURL3, NEUROD1, NEUROD4, NF2, NFATC2, NFATC4, NFE2L1, NFE2L2, NFE2L3, NFIL3, NFIX, NFKBIB, NFKBIZ, NFRKB,
NFU1, NFX1, NFXL1, NFYA, NFYB, NFYC, NGDN, NGLY1, NHEJ1, NHLH1, NHLRC1, NHLRC2, NHLRC3, NHP2, NHSL1, NHSL3, NIBAN1, NIBAN2, NID1, NIF3L1, NIM1K, NINJ1, NINJ2, NINL, NIPAL2,
NIPBL, NIPSNAP1, NIPSNAP2, NIPSNAP3A, NIPSNAP3B, NIT2, NKAIN3, NKG7, NKTR, NKX3-1, NLGN1, NLN, NLRC5, NLRP3, NLRP4, NMBR, NMD3, NME1, NME2, NME6, NME7, NMI, NMRAL1, NMRK1, NMRK2,
NMT1, NMT2, NMU, NOA1, NOB1, NOCT, NOD1, NOG, NOL10, NOL11, NOL12, NOL4L, NOL7, NOL8, NOL9, NOP10, NOP14, NOP53, NOP58, NOPCHAP1, NOTUM, NPAS1, NPEPL1, NPEPPS, NPHP1,
NPHP3, NPIPB2, NPM2, NPNT, NPPB, NPR1, NPR2, NPRL2, NPSR1, NQO1, NR0B2, NR1D1, NR1H3, NR2C1, NR2C2, NR2E3, NR4A1, NR4A2, NR4A3, NR5A1, NR6A1, NRAS, NRBF2, NRDC, NRDE2,
NREP, NRF1, NRG2, NRG4, NRK, NRL, NRP1, NRP2, NRROS, NRTN, NSA2, NSD2, NSD3, NSDHL, NSG2, NSL1, NSMAF, NSMCE1, NSMCE2, NSUN3, NSUN5, NSUN6, NSUN7, NT5C2, NT5C3A,
NT5DC3, NT5M, NTAQ1, NTHL1, NTMT1, NTN4, NTNG1, NUB1, NUBP2, NUCB2, NUDCD1, NUDCD2, NUDCD3, NUDT11, NUDT13, NUDT14, NUDT15, NUDT19, NUDT3, NUDT4, NUDT4B, NUDT7, NUDT9, NUFIP1, NUFIP2,
NUMA1, NUMB, NUP133, NUP155, NUP160, NUP188, NUP205, NUP214, NUP37, NUP42, NUP43, NUP50, NUP54, NUP58, NUP85, NUS1, NUTM1, NVL, NWD1, NXF1, NXF5, NXPE3, NYAP2, OARD1, OAS1,
OAS3, OAZ3, OBP2A, OBP2B, OBSL1, OCC1, OCIAD1, OCIAD2, ODAD2, ODAD3, ODAM, ODF2, ODR4, OFD1, OGA, OGDHL, OGFRL1, OGN, ONECUT1, OOSP3, OPA1, OPN1LW, OPN5, OPRM1, OR10AD1,
OR10G2, OR10G3, OR11G2, OR11H4, OR11H6, OR13J1, OR1J1, OR1L1, OR1L3, OR1N2, OR2A12, OR2A25, OR2A5, OR2AJ1, OR2F2, OR2T10, OR2Z1, OR4D2, OR4E2, OR4K2, OR4S1, OR4X2, OR6J1, ORAI1, ORC3,
ORC5, ORC6, ORM2, ORMDL1, ORMDL2, ORMDL3, OSBPL10, OSBPL11, OSBPL1A, OSBPL6, OSBPL8, OSER1, OSGEP, OSGIN1, OSGIN2, OSM, OSMR, OSR2, OTOP2, OTOR, OTUD1, OTUD3, OTUD6A, OTUD6B, OTUD7B,
OTULIN, OTULINL, OVCH1, OVGP1, OVOL1, OVOL2, OXA1L, OXCT1, OXNAD1, OXR1, OXSR1, P2RX7, P2RY6, P3H1, P4HA2, P4HA3, PA2G4, PAAF1, PAAT, PABIR1, PABPC1, PABPC4L, PABPN1, PACS1, PACS2,
PADI6, PAEP, PAFAH2, PAG1, PAGE3, PAICS, PAIP2, PAIP2B, PAK1, PAK1IP1, PAK5, PALB2, PALM, PALM2AKAP2, PALMD, PALS1, PALS2, PAM, PAN2, PAN3, PANK1, PANK3, PAPSS2, PAQR4, PAQR5,
PAQR7, PARD3, PARD6B, PARL, PARP10, PARP14, PARP2, PARP8, PARP9, PARPBP, PASK, PATJ, PATZ1, PAWR, PAX9, PBX1, PBX3, PC, PCBD1, PCBP1, PCBP2, PCCB, PCDH1, PCDH12, PCDHA1,
PCDHB8, PCDHGA1, PCDHGA11, PCDHGA2, PCDHGA5, PCDHGA7, PCED1B, PCID2, PCLAF, PCM1, PCNP, PCNX1, PCNX2, PCNX3, PCNX4, PCOLCE, PCP4, PCTP, PCYT1A, PCYT2, PDCD10, PDCD11, PDCD1LG2, PDCD2, PDCD2L,
PDCD5, PDCD6, PDCD6IP, PDCL, PDCL2, PDCL3, PDE11A, PDE12, PDE1B, PDE4A, PDE4D, PDE4DIP, PDE5A, PDE6D, PDGFA, PDGFB, PDGFC, PDGFRA, PDHA1, PDHA2, PDHX, PDIA4, PDK3, PDK4, PDLIM5,
PDPK1, PDRG1, PDS5A, PDS5B, PDSS1, PDSS2, PDXDC1, PDZD2, PDZD8, PDZK1, PDZK1IP1, PEDS1, PEDS1-UBE2V1, PEG10, PELI1, PELI2, PELI3, PENK, PEPD, PER2, PERCC1, PERM1, PERP, PET117, PEX1,
PEX11A, PEX11B, PEX13, PEX2, PEX3, PEX39, PEX6, PEX7, PFDN1, PFDN4, PFKFB1, PFKL, PFKM, PGAM2, PGAP1, PGAP3, PGAP4, PGBD2, PGBD4, PGC, PGCKA1, PGD, PGF, PGLS, PGLYRP2,
PGLYRP3, PGM2L1, PGP, PGR, PGRMC2, PHACTR2, PHAF1, PHAX, PHB1, PHC1, PHC2, PHC3, PHF13, PHF20, PHF21A, PHF21B, PHF3, PHF5A, PHGDH, PHIP, PHKG1, PHKG2, PHLDB1, PHLDB2, PHLPP2,
PHOSPHO2, PHPT1, PHTF1, PHTF2, PI16, PI4K2B, PI4KB, PIAS4, PICALM, PIERCE2, PIEZO1, PIGB, PIGBOS1, PIGF, PIGG, PIGH, PIGL, PIGM, PIGN, PIGP, PIGY, PIGZ, PIH1D1, PIH1D2, PIK3AP1,
PIK3C2A, PIK3C2B, PIK3C2G, PIK3CA, PIK3CB, PIK3CG, PIK3R1, PIK3R4, PIKFYVE, PILRA, PILRB, PIM1, PIM2, PIP4K2A, PIP4P1, PIP5K1A, PIP5K1B, PIP5KL1, PITHD1, PITPNC1, PITPNM2, PITRM1, PIWIL2, PIWIL4, PJA2,
PKD2L2, PKHD1L1, PKIB, PKIG, PKN2, PKN3, PKNOX1, PKP1, PKP2, PKP3, PLA1A, PLA2G12A, PLA2G15, PLA2G1B, PLA2G2A, PLA2G2E, PLA2G2F, PLA2G4A, PLA2G4B, PLA2G4C, PLA2G4E, PLA2G6, PLA2G7, PLA2R1, PLAAT2,
PLAAT4, PLAC1, PLB1, PLBD2, PLCB1, PLCB4, PLCD4, PLCE1, PLCG1, PLCG2, PLCH1, PLCXD2, PLCXD3, PLD3, PLD6, PLEK2, PLEKHA3, PLEKHA5, PLEKHA8, PLEKHB1, PLEKHF2, PLEKHG7, PLEKHH3, PLEKHM3, PLEKHN1,
PLEKHO2, PLEKHS1, PLIN4, PLIN5, PLK2, PLOD2, PLPP1, PLPP6, PLS1, PLS3, PLSCR3, PLSCR5, PLXDC1, PLXNA4, PM20D1, PMEL, PMEPA1, PMIS2, PMM2, PMPCA, PMPCB, PNISR, PNKD, PNLIPRP1, PNN,
PNO1, PNPLA2, PNPLA6, PNPLA7, PNPLA8, PNPO, PNPT1, PNRC1, PNRC2, POC1B, PODNL1, POF1B, POFUT4, POGK, POGLUT1, POGZ, POLA2, POLD3, POLDIP2, POLDIP3, POLE, POLE2, POLE3, POLE4, POLG2,
POLH, POLK, POLL, POLQ, POLR1F, POLR2A, POLR2B, POLR2G, POLR2H, POLR2M, POLR3A, POLR3B, POLR3C, POLR3D, POLR3E, POLR3GL, POM121L2, POMC, POMP, POMT1, POMT2, POP1, POP5, POP7, POT1,
POU2F2, POU2F3, POU3F2, POU5F1B, POU6F1, PP2D1, PPARD, PPARG, PPAT, PPCDC, PPCS, PPEF1, PPFIA1, PPFIA2, PPFIA3, PPFIA4, PPFIBP2, PPHLN1, PPID, PPIG, PPIL1, PPIL3, PPIL4, PPIL6, PPIP5K2,
PPM1A, PPM1B, PPM1D, PPM1E, PPM1G, PPM1H, PPM1L, PPME1, PPOX, PPP1CB, PPP1R12A, PPP1R12B, PPP1R12C, PPP1R13B, PPP1R13L, PPP1R14B, PPP1R14C, PPP1R15B, PPP1R16A, PPP1R2, PPP1R27, PPP1R36, PPP1R37, PPP1R3C, PPP1R3D,
PPP1R3E, PPP1R9B, PPP2R1B, PPP2R2D, PPP2R3A, PPP2R3C, PPP2R5A, PPP2R5C, PPP2R5E, PPP3CA, PPP3CB, PPP3R1, PPP4R3A, PPP5D1P, PPP6C, PPP6R3, PPRC1, PPWD1, PRADC1, PRAF2, PRAG1, PRCC, PRCP, PRDM1, PRDM10,
PRDM4, PRDX2, PRDX3, PRDX5, PRDX6, PRELID1, PRELID2, PREPL, PREX1, PRICKLE1, PRICKLE2, PRICKLE4, PRIM2, PRIMPOL, PRKAA1, PRKAB1, PRKAB2, PRKACB, PRKAG2, PRKAG3, PRKAR1A, PRKAR2B, PRKCA, PRKCB, PRKCD,
PRKCE, PRKCH, PRKCI, PRKD3, PRKDC, PRKN, PRKRA, PRKRIP1, PRLH, PRLR, PRM3, PRMT2, PRMT3, PRMT5, PRMT6, PRMT7, PRMT9, PROB1, PROKR1, PROM1, PROM2, PROP1, PROS1, PROSER1, PROX2,
PRPF18, PRPF3, PRPF38B, PRPF39, PRPF4, PRPF40A, PRPF40B, PRPF6, PRR11, PRR13, PRR14, PRR15L, PRR18, PRR19, PRR23E, PRR25, PRR30, PRR35, PRR36, PRR5L, PRRC1, PRRC2B, PRRC2C, PRRG2, PRRT1B,
PRRX1, PRRX2, PRSS22, PRSS23, PRSS27, PRSS35, PRSS46P, PRSS48, PRSS51, PRTG, PRUNE1, PSAT1, PSCA, PSEN1, PSKH1, PSKH2, PSMA1, PSMA3, PSMA4, PSMA5, PSMA6, PSMB1, PSMB4, PSMB7, PSMC2,
PSMC3, PSMC6, PSMD10, PSMD12, PSMD3, PSMD4, PSMD5, PSMD9, PSME1, PSME2, PSMG3, PSPN, PSRC1, PSTK, PSTPIP1, PTAR1, PTBP1, PTBP3, PTCD1, PTCHD4, PTDSS1, PTEN, PTGES2, PTGES3, PTGES3L,
PTGIS, PTGR1, PTGR2, PTGS2, PTHLH, PTK2, PTK2B, PTMA, PTMS, PTP4A1, PTPA, PTPDC1, PTPMT1, PTPN1, PTPN11, PTPN12, PTPN13, PTPN18, PTPN21, PTPN22, PTPN23, PTPN4, PTPN9, PTPRH, PTPRK,
PTPRQ, PTPRS, PTPRZ1, PTRH2, PTTG1IP, PUF60, PUM2, PUM3, PURB, PUS10, PUS3, PUS7L, PUSL1, PWP1, PWWP2A, PXDN, PXMP2, PXMP4, PXN, PXYLP1, PYCR2, PYGL, PYM1, QKI, QNG1,
QPCT, QPRT, QRICH1, QSER1, QTMAN, QTRT1, QTRT2, R3HDM1, R3HDM2, RAB10, RAB11B, RAB11FIP2, RAB11FIP5, RAB13, RAB19, RAB1A, RAB21, RAB23, RAB24, RAB25, RAB26, RAB27A, RAB29, RAB2A, RAB30,
RAB31, RAB32, RAB34, RAB35, RAB3C, RAB3GAP2, RAB3IP, RAB40C, RAB4A, RAB5A, RAB6B, RAB7A, RAB8B, RABAC1, RABEP1, RABEPK, RABGAP1, RABGAP1L, RABGGTB, RABIF, RABL3, RACGAP1, RACK1, RAD18, RAD23A,
RAD51AP1, RAD51B, RAD51C, RAD52, RAD54B, RAD54L, RAD54L2, RAD9B, RADIL, RAET1G, RAF1, RAG1, RAI1, RAI14, RALBP1, RALGAPA1, RALGAPA2, RALGAPB, RALYL, RAMAC, RAMP1, RAN, RANBP10, RANBP17, RANBP2,
RANGAP1, RANGRF, RAP1B, RAP1GDS1, RAP2A, RAP2B, RAPGEF1, RAPGEF2, RAPGEF4, RAPGEF5, RAPGEF6, RAPGEFL1, RAPH1, RARA, RARB, RARG, RARS1, RARS2, RASA1, RASA3, RASAL1, RASD2, RASEF, RASGEF1B, RASSF3,
RASSF9, RB1, RBBP5, RBBP6, RBBP7, RBBP8, RBBP8NL, RBIS, RBKS, RBL2, RBM12, RBM12B, RBM14, RBM15, RBM15B, RBM18, RBM19, RBM20, RBM23, RBM25, RBM27, RBM28, RBM3, RBM33, RBM34,
RBM39, RBM4, RBM43, RBM44, RBM45, RBM47, RBM48, RBM4B, RBM6, RBM8A, RBMXL1, RBP1, RBP2, RBPMS, RBSN, RC3H1, RC3H2, RCAN1, RCAN2, RCBTB1, RCC1, RCC2, RCCD1, RCHY1, RCL1,
RCN1, RCN2, RCN3, RCOR1, RD3L, RDH10, RDH14, RDH16, RDX, REC114, RECQL, RECQL4, RECQL5, REDIC1, REEP3, REEP4, REG4, RELA, RELB, RELCH, RELL1, REPS1, REPS2, RETNLB, RETREG1,
REV1, REV3L, REXO2, REXO5, RFC1, RFC2, RFC3, RFESD, RFFL, RFK, RFLNA, RFNG, RFPL3S, RFTN1, RFWD3, RFX3, RFX6, RFX7, RFXANK, RFXAP, RGL1, RGL2, RGL3, RGMB, RGS1,
RGS10, RGS19, RGS20, RGS3, RGS5, RGS7BP, RGS9, RHBDD3, RHBG, RHEB, RHEBL1, RHEX, RHOB, RHOBTB1, RHOBTB2, RHOBTB3, RHOC, RHOD, RHOH, RHOQ, RIBC1, RIC1, RIC8B, RIDA, RIF1,
RIGI, RILPL1, RILPL2, RIMOC1, RIMS1, RIMS2, RINT1, RIOK1, RIOK2, RIOK3, RIOX1, RIPK2, RIPK4, RIPOR1, RIPOR3, RITA1, RLF, RMC1, RMDN1, RMDN3, RMI1, RMND1, RMND5A, RNASE1, RNASE10,
RNASE12, RNASE4, RNASE6, RNASEH1, RNASEH2B, RNASEK, RNASEK-C17orf49, RNASEL, RND1, RND3, RNF103, RNF114, RNF115, RNF121, RNF122, RNF13, RNF130, RNF139, RNF141, RNF144B, RNF145, RNF146, RNF157, RNF166, RNF169,
RNF17, RNF181, RNF182, RNF185, RNF187, RNF19A, RNF20, RNF217, RNF222, RNF224, RNF225, RNF32, RNF34, RNF38, RNF4, RNF41, RNF43, RNF44, RNF5, RNF6, RNF7, RNFT1, RNFT2, RNH1, RNMT,
RNPS1, RO60, ROBO3, ROMO1, ROPN1L, RP1, RPA2, RPA3, RPF2, RPGRIP1, RPGRIP1L, RPIA, RPL10A, RPL10L, RPL12, RPL13A, RPL14, RPL15, RPL17, RPL17-C18orf32, RPL18A, RPL22L1, RPL23, RPL24, RPL32,
RPL34, RPL35, RPL35A, RPL36A, RPL36A-HNRNPH2, RPL36AL, RPL37, RPL37A, RPL39, RPL3L, RPL41, RPL6, RPL7L1, RPL8, RPL9, RPLP0, RPLP1, RPN1, RPP14, RPP25L, RPP38, RPRD2, RPRM, RPS11, RPS12,
RPS13, RPS15, RPS19, RPS25, RPS26, RPS27, RPS27L, RPS28, RPS29, RPS3, RPS3A, RPS6, RPS6KA2, RPS6KA3, RPS6KB1, RPS6KB2, RPS6KL1, RPS7, RPUSD3, RPUSD4, RRAD, RRAGA, RRAGB, RRAGC, RRAS,
RREB1, RRM2B, RRP12, RRP15, RSBN1, RSBN1L, RSF1, RSL1D1, RSL24D1, RSPH1, RSPH4A, RSPO2, RSRC1, RSRC2, RTCA, RTEL1, RTEL1-TNFRSF6B, RTF1, RTF2, RTL8B, RTL8C, RTN1, RTN3, RTN4, RTN4IP1,
RTP1, RTRAF, RTTN, RUBCN, RUNDC3B, RUNX1, RUNX1T1, RUSC1, RUSC2, RUVBL1, RUVBL2, RWDD1, RWDD2A, RWDD3, RWDD4, RXFP1, RXFP4, RXYLT1, RYBP, RYK, S100A1, S100A10, S100A11, S100A12, S100A13,
S100A16, S100A7P3, S100P, S1PR2, SAA2, SAA2-SAA4, SAAL1, SACK1A, SACK1B, SACK1G, SAE1, SALL4, SAMD10, SAMD12, SAMD13, SAMD15, SAMD4A, SAMD4B, SAMD8, SAMD9, SAMHD1, SAMTOR, SAP30BP, SAP30L, SAR1A,
SAR1B, SARNP, SARS2, SART1, SART3, SAT1, SAT2, SAV1, SAXO2, SAXO4, SAXO6, SAYSD1, SBNO1, SCAF1, SCAF4, SCAF8, SCAI, SCAMP1, SCAMP2, SCAMP4, SCAP, SCAPER, SCARB1, SCD5, SCFD1,
SCFD2, SCG3, SCGB1D1, SCGB1D2, SCGB2B2, SCGB3A2, SCIN, SCLY, SCML2, SCN2A, SCN4B, SCNM1, SCNN1A, SCO2, SCOC, SCPEP1, SCRN1, SCRN3, SCUBE2, SCYGR3, SCYGR4, SCYL1, SDF2, SDF4, SDHAF2,
SDHAF4, SDHB, SDHC, SDHD, SDK1, SDK2, SDR39U1, SDR42E1, SEC13, SEC14L1, SEC14L2, SEC14L5, SEC16A, SEC16B, SEC22B, SEC23A, SEC23IP, SEC24A, SEC24B, SEC24C, SEC31A, SEC61A2, SEC61B, SEC62, SECISBP2,
SECISBP2L, SEL1L, SEL1L2, SEL1L3, SELENBP1, SELENOH, SELENOI, SELENOP, SELENOW, SELL, SEM1, SEMA3B, SEMA3C, SEMA3E, SEMA4B, SEMA4C, SEMA4D, SEMA6A, SEMA6B, SEMA6C, SEMA6D, SENP1, SENP7, SEPSECS, SEPTIN10,
SEPTIN11, SEPTIN4, SEPTIN7, SEPTIN9, SERF2, SERGEF, SERINC1, SERINC4, SERP1, SERPINA1, SERPINA11, SERPINA3, SERPINB6, SERPIND1, SERPINE1, SERPINF1, SERPINI1, SERPINI2, SERTAD1, SERTAD2, SESN1, SET, SETD1A, SETD2, SETD5,
SETD9, SETDB1, SETDB2, SETMAR, SETX, SEZ6L2, SF1, SF3B1, SF3B3, SF3B4, SF3B5, SF3B6, SFI1, SFR1, SFT2D3, SFTPA2, SFTPD, SFXN1, SFXN5, SGCA, SGCE, SGF29, SGK1, SGK3, SGMS1,
SGMS2, SGO1, SGPL1, SGPP1, SGPP2, SGSM1, SGSM2, SGTA, SH2B1, SH2B2, SH2B3, SH2D1B, SH2D2A, SH2D4A, SH2D6, SH2D7, SH3BGR, SH3BGRL2, SH3BP2, SH3BP4, SH3GL1, SH3GL3, SH3PXD2B, SH3RF1, SH3RF2,
SH3TC1, SH3TC2, SH3YL1, SHANK1, SHANK2, SHB, SHC1, SHC3, SHCBP1L, SHISA9, SHMT1, SHOC1, SHOC2, SHPK, SHQ1, SHTN1, SIDT1, SIDT2, SIGIRR, SIGLEC15, SIGLEC6, SIK3, SIKE1, SIL1, SIPA1L1,
SIPA1L2, SIRAL2, SIRT1, SIRT2, SIRT4, SIX4, SIX5, SKA1, SKA2, SKA3, SKAP1, SKIC3, SKIC8, SKIDA1, SKIL, SKOR2, SKP1, SKP2, SLAMF8, SLC10A1, SLC10A3, SLC10A6, SLC11A2, SLC12A1, SLC12A2,
SLC15A4, SLC16A1, SLC16A13, SLC16A3, SLC16A4, SLC16A6, SLC16A7, SLC17A4, SLC17A5, SLC17A9, SLC19A2, SLC19A3, SLC1A1, SLC1A5, SLC1A6, SLC20A1, SLC20A2, SLC22A11, SLC22A14, SLC22A15, SLC22A16, SLC22A23, SLC22A31, SLC22A4, SLC23A1,
SLC23A3, SLC25A11, SLC25A12, SLC25A13, SLC25A14, SLC25A16, SLC25A19, SLC25A24, SLC25A25, SLC25A27, SLC25A28, SLC25A29, SLC25A3, SLC25A30, SLC25A32, SLC25A33, SLC25A36, SLC25A37, SLC25A38, SLC25A42, SLC25A45, SLC25A6, SLC26A1, SLC26A2, SLC26A5,
SLC27A2, SLC27A4, SLC27A6, SLC29A1, SLC2A1, SLC2A10, SLC2A12, SLC2A13, SLC2A4, SLC2A9, SLC30A4, SLC30A6, SLC31A1, SLC33A1, SLC33A2, SLC35A5, SLC35B1, SLC35B4, SLC35D4, SLC35E1, SLC35E3, SLC35E4, SLC35F1, SLC35F6, SLC35G2,
SLC38A1, SLC38A11, SLC38A2, SLC38A4, SLC38A5, SLC38A6, SLC39A1, SLC39A11, SLC39A6, SLC39A9, SLC3A2, SLC40A1, SLC41A2, SLC43A1, SLC44A1, SLC45A4, SLC46A3, SLC47A1, SLC49A4, SLC4A10, SLC4A1AP, SLC4A2, SLC4A7, SLC51A, SLC51B,
SLC5A11, SLC5A5, SLC60A2, SLC61A1, SLC66A1LP, SLC67A2, SLC68A1, SLC6A12, SLC6A14, SLC6A15, SLC6A16, SLC6A6, SLC71A3P, SLC75A1, SLC7A13, SLC7A2, SLC7A5, SLC7A6, SLC7A6OS, SLC7A7, SLC7A8, SLC7A9, SLC8B1, SLC9A1, SLC9A2,
SLC9A8, SLC9B1, SLC9B2, SLC9C1, SLCO2B1, SLCO3A1, SLCO6A1, SLIRP, SLIT3, SLK, SLPI, SLTM, SLU7, SLURP1, SLURP2, SLX4IP, SMAD1, SMAD2, SMAD3, SMAD6, SMAD9, SMARCA2, SMARCA5, SMARCAL1, SMARCC1,
SMARCD2, SMC1A, SMC3, SMCR8, SMG5, SMG7, SMG8, SMIM11, SMIM11B, SMIM13, SMIM15, SMIM22, SMIM24, SMIM26, SMIM31, SMIM35, SMLR1, SMN1, SMNDC1, SMPD3, SMPX, SMTNL2, SMU1, SMURF1, SMURF2,
SMYD1, SMYD2, SNAI1, SNAI2, SNAI3, SNAP29, SNAPC1, SNAPC3, SND1, SNF8, SNRK, SNRNP40, SNRNP48, SNRNP70, SNRPA, SNRPA1, SNRPB2, SNRPC, SNRPD1, SNRPE, SNTA1, SNTN, SNX10, SNX13, SNX14,
SNX15, SNX16, SNX17, SNX24, SNX27, SNX30, SNX31, SNX4, SNX5, SNX6, SNX8, SNX9, SOAT1, SOCS4, SOCS5, SOD1, SOHLH2, SORBS3, SORT1, SOS1, SOWAHD, SOX2, SOX5, SP1, SP140L,
SP3, SP7, SPACA5, SPAG1, SPAG16, SPAG17, SPAG5, SPAG6, SPAG9, SPAM1, SPARC, SPARCL1, SPART, SPATA17, SPATA2, SPATA20, SPATA31H1, SPATA46, SPATA6L, SPATA7, SPATS2, SPATS2L, SPC24, SPCS2, SPDL1,
SPDYA, SPECC1, SPEF2, SPEM3, SPESP1, SPG11, SPG7, SPHK2, SPIC, SPICE1, SPIDR, SPIN1, SPINK7, SPINK8, SPIRE1, SPIRE2, SPMAP2L, SPMIP2, SPMIP3, SPMIP6, SPMIP8, SPMIP9, SPN, SPNS2, SPNS3,
SPO11, SPOCD1, SPOCK2, SPPL2A, SPPL3, SPRED2, SPRING, SPRR2G, SPRR3, SPRTN, SPRY1, SPRY2, SPRY4, SPRYD3, SPRYD4, SPSB1, SPSB2, SPTB, SPTBN1, SPTBN4, SPTLC1, SPTLC2, SPTSSA, SPTSSB, SPTY2D1,
SQLE, SRARP, SRC, SRCAP, SRD5A1, SREK1IP1, SRGAP1, SRGAP3, SRI, SRL, SRP14, SRPK1, SRPK2, SRPRB, SRR, SRRM1, SRRM3, SRRM5, SRRT, SRSF1, SRSF12, SRSF2, SRSF3, SRSF5, SRSF7,
SRXN1, SSBP1, SSR2, SSR3, SSTR2, SSTR5, SSX2IP, ST3GAL2, ST3GAL4, ST6GAL1, ST6GALNAC1, ST6GALNAC2, ST6GALNAC4, ST6GALNAC6, ST7, ST8SIA4, ST8SIA6, STAG1, STAM, STAM2, STAMBP, STAP2, STARD10, STARD5, STAT1,
STAT2, STAT3, STAT4, STAT5B, STAT6, STAU1, STC1, STC2, STEAP4, STEEP1, STIL, STIM2, STIP1, STK10, STK32C, STK38L, STK4, STK40, STMN2, STMN3, STMP1, STN1, STOM, STON1, STON2,
STOX1, STPG1, STPG2, STRA8, STRADA, STRADB, STRAP, STRBP, STRN, STRN4, STS, STT3B, STX10, STX16, STX16-NPEPL1, STX17, STX18, STX19, STX2, STX3, STX6, STX7, STX8, STXBP1, STXBP3,
STXBP4, STXBP5L, STYX, STYXL1, SUCLA2, SUCNR1, SUCO, SUFU, SUGP1, SUGP2, SULF2, SULT1C2, SULT1C4, SULT4A1, SULT6B1, SUMF1, SUMF2, SUMO1, SUMO2, SUN1, SUPT16H, SUPT20H, SUPT3H, SUPT4H1, SUPT6H,
SUPT7L, SUPV3L1, SURF1, SUSD1, SUSD6, SUV39H1, SUV39H2, SV2B, SVOPL, SWAP70, SWT1, SYAP1, SYBU, SYCE1L, SYCP1, SYCP2, SYCP3, SYDE1, SYDE2, SYK, SYMPK, SYNDIG1L, SYNE1, SYNE2, SYNGR2,
SYNGR4, SYNJ2, SYNJ2BP, SYNJ2BP-COX16, SYNPO, SYNPR, SYS1-DBNDD2, SYT1, SYT12, SYT6, SYT7, SYT8, SYTL3, SYTL5, TAAR6, TAAR8, TAB1, TACC2, TACO1, TACR1, TACR3, TACSTD2, TADA1, TADA3, TAF1,
TAF11, TAF13, TAF1A, TAF2, TAF3, TAF5, TAF5L, TAF6, TAF6L, TAF7, TAF9B, TAFAZZIN, TAL2, TANC2, TANK, TAOK1, TAOK3, TAPBPL, TAPT1, TARS1, TARS2, TAS1R1, TAS2R1, TAS2R39, TASOR2,
TASP1, TAT, TATDN1, TATDN3, TAX1BP1, TBC1D1, TBC1D10A, TBC1D13, TBC1D15, TBC1D16, TBC1D17, TBC1D2, TBC1D20, TBC1D22A, TBC1D22B, TBC1D30, TBC1D31, TBC1D32, TBC1D5, TBC1D7, TBC1D8, TBC1D8B, TBC1D9, TBCCD1, TBCD,
TBCE, TBCEL, TBK1, TBKBP1, TBL1X, TBL1XR1, TBL3, TBP, TBPL2, TBR1, TBX10, TBX2, TBX4, TBX6, TBXAS1, TBXT, TCAIM, TCEA1, TCEANC, TCEANC2, TCERG1, TCF12, TCF21, TCF23, TCF25,
TCFL5, TCHHL1, TCHP, TCIRG1, TCN1, TCP1, TCP11, TCP11L2, TDG, TDP2, TDRD1, TDRD10, TDRD12, TDRD7, TDRKH, TEAD4, TEC, TECPR1, TEDC1, TEF, TEKT3, TELO2, TEN1, TENT4A, TENT5A,
TENT5C, TEPSIN, TERF2IP, TES, TESK2, TESMIN, TET1, TEX10, TEX14, TEX2, TEX261, TEX30, TEX44, TEX48, TEX53, TEX55, TF, TFAP2A, TFAP2B, TFAP2C, TFAP2D, TFAP4, TFB2M, TFCP2, TFCP2L1,
TFDP1, TFDP2, TFF1, TFF2, TFF3, TFPI2, TFRC, TGFB2, TGFB3, TGFBI, TGIF1, TGIF2, TGIF2-RAB5IF, TGM1, TGM2, TGM5, TGS1, TH, THADA, THAP1, THAP10, THAP11, THAP12, THAP2, THAP3,
THAP5, THAP6, THAP9, THBS4, THEM4, THEM6, THNSL1, THOC1, THOC2, THOC6, THOC7, THOP1, THRAP3, THRB, THRSP, THSD4, THSD7B, THSD8, THTPA, THUMPD2, TIA1, TIAL1, TIAM1, TIAM2, TICAM1,
TICAM2, TIGD2, TIGD4, TIGD7, TIMELESS, TIMM10, TIMM10B, TIMM13, TIMM21, TIMM9, TINAGL1, TINF2, TIPARP, TIPIN, TJAP1, TJP1, TJP2, TK1, TKFC, TKTL1, TLCD1, TLCD3B, TLCD4, TLCD4-RWDD3, TLDC2,
TLE1, TLE3, TLE4, TLE7, TLK2, TLL1, TLN2, TLR1, TLR2, TLR6, TLR7, TM2D1, TM2D3, TM4SF1, TM4SF18, TM4SF4, TM9SF1, TM9SF3, TMA16, TMBIM1, TMBIM4, TMBIM6, TMC1, TMC8, TMCC1,
TMCC3, TMCO2, TMED1, TMED10, TMED2, TMED5, TMED7, TMED8, TMED9, TMEM100, TMEM105, TMEM106B, TMEM116, TMEM120A, TMEM120B, TMEM121, TMEM121B, TMEM126A, TMEM126B, TMEM127, TMEM129, TMEM130, TMEM131, TMEM131L, TMEM132A,
TMEM135, TMEM138, TMEM139, TMEM140, TMEM141, TMEM14C, TMEM150C, TMEM160, TMEM161A, TMEM161B, TMEM165, TMEM167B, TMEM169, TMEM175, TMEM177, TMEM179B, TMEM18, TMEM181, TMEM183A, TMEM184B, TMEM186, TMEM192, TMEM196, TMEM200B, TMEM208,
TMEM210, TMEM216, TMEM217, TMEM219, TMEM223, TMEM229A, TMEM229B, TMEM232, TMEM243, TMEM245, TMEM248, TMEM258, TMEM259, TMEM260, TMEM263, TMEM266, TMEM267, TMEM268, TMEM270, TMEM273, TMEM38B, TMEM39A, TMEM40, TMEM41B, TMEM42,
TMEM43, TMEM44, TMEM59, TMEM60, TMEM65, TMEM67, TMEM68, TMEM69, TMEM79, TMEM80, TMEM86A, TMEM94, TMEM97, TMEM98, TMF1, TMIE, TMOD2, TMOD3, TMOD4, TMPPE, TMPRSS11F, TMPRSS12, TMPRSS13, TMPRSS2, TMPRSS4,
TMPRSS9, TMSB4X, TMT1A, TMTC2, TMTC3, TMX1, TMX2, TNFAIP2, TNFRSF11B, TNFRSF17, TNFRSF1A, TNFRSF21, TNFSF10, TNK1, TNK2, TNKS2, TNPO1, TNPO3, TNRC6C, TNS1, TNS2, TNS3, TOGARAM1, TOGARAM2, TOLLIP,
TOM1L2, TOMM20, TOMM20L, TOMM22, TOMM40, TOMM5, TOMM6, TOMM70, TOP1, TOP2B, TOP3A, TOP6BL, TOPORS, TOR1A, TOR1AIP2, TOR2A, TOX4, TP53, TP53BP1, TP53BP2, TP63, TPCN1, TPD52, TPD52L1, TPD52L2,
TPD52L3, TPGS1, TPH2, TPMT, TPP1, TPR, TPRA1, TPRG1, TPRG1L, TPRKB, TPRN, TPT1, TPTE, TPX2, TRA2A, TRABD2A, TRAC, TRAF1, TRAF2, TRAF3, TRAF3IP2, TRAF3IP3, TRAF4, TRAF5, TRAF6,
TRAF7, TRAFD1, TRAJ34, TRAJ35, TRAJ37, TRAJ6, TRAJ7, TRAK2, TRAM1, TRAPPC11, TRAPPC12, TRAPPC2, TRAPPC2B, TRAPPC6A, TRAPPC9, TRAT1, TRAV12-3, TRAV18, TRAV23DV6, TRAV24, TRAV26-1, TRAV26-2, TRAV27, TRAV3, TRAV30,
TRAV4, TRAV6, TRAV8-3, TRAV8-6, TRAV9-2, TRBV30, TRDJ1, TRDV1, TREH, TREX1, TRGJP, TRGV11, TRGV9, TRHR, TRIAP1, TRIB1, TRIB2, TRIL, TRIM11, TRIM24, TRIM25, TRIM27, TRIM28, TRIM32, TRIM33,
TRIM37, TRIM4, TRIM52, TRIM56, TRIM58, TRIM6, TRIM6-TRIM34, TRIM66, TRIM7, TRIM9, TRIO, TRIOBP, TRIP11, TRIP4, TRIP6, TRIT1, TRMO, TRMT10B, TRMT10C, TRMT11, TRMT1L, TRMT5, TRMT6, TRMT61B, TRNT1,
TROAP, TRPC4AP, TRPC7, TRPM7, TRPS1, TRPV1, TRPV4, TRUB1, TRUB2, TSC22D1, TSC22D2, TSEN2, TSEN54, TSG101, TSGA10, TSHB, TSKU, TSNARE1, TSNAXIP1, TSPAN1, TSPAN10, TSPAN12, TSPAN16, TSPAN19, TSPAN3,
TSPAN33, TSPAN9, TSPEAR, TSPYL1, TSPYL5, TSR2, TSR3, TSSK1B, TSSK6, TST, TSTD1, TSTD2, TTC1, TTC12, TTC13, TTC14, TTC21A, TTC23, TTC23L, TTC24, TTC27, TTC3, TTC31, TTC32, TTC33,
TTC39A, TTC5, TTC6, TTC7A, TTC8, TTC9, TTC9B, TTC9C, TTF1, TTF2, TTI2, TTK, TTL, TTLL11, TTLL6, TTLL7, TTN, TTPAL, TTYH1, TTYH3, TUBA1A, TUBA1B, TUBA1C, TUBA4A, TUBB3,
TUBD1, TUBE1, TUFM, TUFT1, TULP3, TULP4, TUSC1, TUT1, TWF1, TWSG1, TXK, TXLNG, TXN, TXN2, TXNDC11, TXNDC16, TXNDC17, TXNDC5, TXNRD1, TXNRD2, TYK2, TYSND1, TYW3, TYW5, UACA,
UAP1, UBA2, UBA3, UBA5, UBAC1, UBALD1, UBAP2, UBAP2L, UBB, UBC, UBE2B, UBE2C, UBE2D1, UBE2D3, UBE2E1, UBE2E2, UBE2G1, UBE2G2, UBE2H, UBE2I, UBE2J1, UBE2K, UBE2L5, UBE2N, UBE2Q1,
UBE2R2, UBE2S, UBE2T, UBE2V2, UBE2Z, UBE3B, UBE3C, UBE3D, UBE4A, UBFD1, UBL3, UBL5, UBL7, UBLCP1, UBP1, UBQLN1, UBQLNL, UBR1, UBR2, UBR3, UBR5, UBR7, UBTD1, UBTD2, UBXN1,
UBXN11, UBXN2A, UBXN6, UBXN7, UBXN8, UCHL3, UCK2, UCKL1, UCP2, UEVLD, UFSP1, UGCG, UGDH, UGGT1, UGP2, UGT1A6, UGT2B15, UGT2B4, UGT3A2, UHRF2, UIMC1, ULBP1, ULBP2, ULK2, ULK3,
UMAD1, UMODL1, UMPS, UNC119B, UNC13B, UNC13D, UNC5A, UNC5CL, UNK, UNKL, UPF1, UPF2, UPF3A, UPK1A, UPK3A, UQCC1, UQCC4, UQCC6, UQCR10, UQCRB, UQCRC2, URB1, URGCP-MRPS24, URI1, URM1,
UROS, USF3, USH1G, USO1, USP10, USP14, USP15, USP18, USP19, USP2, USP21, USP22, USP28, USP29, USP31, USP32, USP34, USP35, USP37, USP39, USP42, USP43, USP44, USP46, USP53,
USP54, USP8, USP9X, USPL1, UTP15, UTP18, UTP20, UTP23, UTP3, UTRN, UVRAG, UVSSA, VAC14, VAMP4, VAMP5, VANGL1, VAPA, VAT1L, VAV2, VAV3, VCPIP1, VCPKMT, VDAC2, VEPH1, VEZF1,
VEZT, VGF, VGLL3, VGLL4, VIL1, VILL, VIM, VIPAS39, VIPR1, VIRMA, VIT, VKORC1, VMA12, VMA22, VMAC, VMP1, VPS11, VPS13A, VPS13B, VPS16, VPS18, VPS25, VPS26C, VPS33A, VPS33B,
VPS35, VPS35L, VPS37A, VPS37B, VPS37C, VPS45, VPS4A, VPS4B, VPS50, VPS54, VPS72, VPS8, VRK1, VRTN, VSIG10, VSIG2, VSX2, VTA1, VTCN1, VTI1A, VTI1B, VWA1, VWA2, VWA3A, VWA3B,
VWA5A, VWA8, VWDE, WAC, WARS1, WARS2, WAS, WASF3, WASHC2A, WASHC2C, WASHC3, WASHC5, WBP1L, WBP2NL, WBP4, WDFY3, WDHD1, WDR11, WDR17, WDR20, WDR25, WDR27, WDR3, WDR31, WDR33,
WDR35, WDR37, WDR4, WDR43, WDR45, WDR48, WDR53, WDR55, WDR59, WDR5B, WDR6, WDR62, WDR64, WDR73, WDR74, WDR75, WDR77, WDR81, WDR83, WDR83OS, WDR89, WDR93, WEE1, WEE2, WFDC12,
WFDC13, WFDC3, WFDC8, WFDC9, WHAMM, WIF1, WIPF2, WIPI1, WNK1, WNT1, WNT16, WNT2B, WRAP53, WRAP73, WSB1, WSB2, WTIP, WWC1, WWC2, WWC3, WWOX, WWP1, WWP2, WWTR1, XAGE2,
XBP1, XDH, XKR9, XPA, XPC, XPNPEP1, XPO1, XPO4, XPO5, XPOT, XPR1, XRCC2, XRCC4, XRCC6, XRN2, XRRA1, XTBD1, XXYLT1, XYLB, XYLT2, YAF2, YARS2, YBEY, YBX1, YBX2,
YEATS2, YEATS4, YES1, YIPF4, YJU2, YLPM1, YME1L1, YOD1, YPEL2, YPEL4, YPEL5, YTHDC2, YTHDF1, YTHDF3, YWHAB, YWHAG, YWHAZ, YY1, YY1AP1, ZAR1L, ZBED11, ZBED3, ZBED5, ZBED6, ZBED8,
ZBTB1, ZBTB10, ZBTB11, ZBTB2, ZBTB20, ZBTB26, ZBTB3, ZBTB32, ZBTB37, ZBTB38, ZBTB4, ZBTB40, ZBTB41, ZBTB43, ZBTB5, ZBTB6, ZBTB7B, ZBTB7C, ZBTB8B, ZC2HC1A, ZC2HC1C, ZC3H10, ZC3H11A, ZC3H11D, ZC3H12A,
ZC3H12D, ZC3H13, ZC3H14, ZC3H15, ZC3H18, ZC3H6, ZC3H8, ZC3HAV1, ZC3HC1, ZCCHC4, ZCCHC7, ZCCHC8, ZCCHC9, ZCRB1, ZCWPW1, ZCWPW2, ZDHHC1, ZDHHC11, ZDHHC11B, ZDHHC13, ZDHHC16, ZDHHC19, ZDHHC20, ZDHHC5, ZDHHC6,
ZDHHC7, ZDHHC9, ZFAND1, ZFAND4, ZFAND6, ZFAT, ZFC3H1, ZFHX2, ZFP1, ZFP30, ZFP36L1, ZFP37, ZFP62, ZFP64, ZFPM2, ZFR, ZFTRAF1, ZFYVE1, ZFYVE16, ZFYVE26, ZFYVE27, ZFYVE28, ZGRF1, ZHX1-C8orf76, ZHX3,
ZIC1, ZKSCAN1, ZKSCAN2, ZKSCAN4, ZKSCAN5, ZKSCAN8, ZMPSTE24, ZMYM5, ZMYND12, ZMYND8, ZNF10, ZNF107, ZNF12, ZNF124, ZNF133, ZNF138, ZNF14, ZNF140, ZNF141, ZNF146, ZNF148, ZNF16, ZNF165, ZNF169, ZNF175,
ZNF18, ZNF180, ZNF181, ZNF182, ZNF189, ZNF2, ZNF20, ZNF200, ZNF205, ZNF207, ZNF212, ZNF217, ZNF22, ZNF223, ZNF23, ZNF230, ZNF233, ZNF235, ZNF24, ZNF248, ZNF25, ZNF250, ZNF251, ZNF26, ZNF260,
ZNF263, ZNF276, ZNF277, ZNF280D, ZNF281, ZNF282, ZNF285, ZNF292, ZNF3, ZNF302, ZNF318, ZNF32, ZNF321P, ZNF324, ZNF324B, ZNF329, ZNF331, ZNF335, ZNF337, ZNF33A, ZNF34, ZNF345, ZNF346, ZNF350, ZNF354A,
ZNF354B, ZNF354C, ZNF366, ZNF367, ZNF391, ZNF394, ZNF397, ZNF398, ZNF404, ZNF408, ZNF410, ZNF414, ZNF425, ZNF428, ZNF433, ZNF438, ZNF440, ZNF441, ZNF442, ZNF444, ZNF445, ZNF449, ZNF460, ZNF483, ZNF484,
ZNF485, ZNF486, ZNF487, ZNF500, ZNF507, ZNF510, ZNF511-PRAP1, ZNF512, ZNF513, ZNF514, ZNF517, ZNF518A, ZNF518B, ZNF524, ZNF526, ZNF527, ZNF534, ZNF536, ZNF540, ZNF543, ZNF544, ZNF547, ZNF550, ZNF552, ZNF563,
ZNF564, ZNF565, ZNF567, ZNF568, ZNF569, ZNF570, ZNF571, ZNF572, ZNF573, ZNF576, ZNF579, ZNF580, ZNF581, ZNF585B, ZNF586, ZNF587B, ZNF592, ZNF597, ZNF609, ZNF615, ZNF616, ZNF619, ZNF621, ZNF622, ZNF625,
ZNF625-ZNF20, ZNF627, ZNF629, ZNF638, ZNF639, ZNF664, ZNF669, ZNF670, ZNF670-ZNF695, ZNF674, ZNF680, ZNF687, ZNF689, ZNF691, ZNF703, ZNF709, ZNF710, ZNF713, ZNF721, ZNF724, ZNF736, ZNF740, ZNF746, ZNF747, ZNF750,
ZNF75A, ZNF75D, ZNF764, ZNF768, ZNF771, ZNF774, ZNF778, ZNF780A, ZNF780B, ZNF781, ZNF782, ZNF785, ZNF786, ZNF789, ZNF79, ZNF790, ZNF791, ZNF793, ZNF8, ZNF80, ZNF804A, ZNF804B, ZNF808, ZNF81, ZNF816,
ZNF821, ZNF823, ZNF829, ZNF83, ZNF837, ZNF84, ZNF843, ZNF844, ZNF850, ZNF853, ZNF860, ZNF878, ZNF891, ZNFX1, ZNG1C, ZNG1E, ZNRD2, ZNRF1, ZNRF2, ZNRF3, ZP1, ZRANB3, ZRSR2, ZSCAN10, ZSCAN2,
ZSCAN20, ZSCAN22, ZSCAN23, ZSCAN25, ZSCAN26, ZSCAN30, ZSWIM1, ZSWIM7, ZSWIM8, ZWILCH, ZWINT, ZXDC
